# Autosomal dominant Charcot-Marie-Tooth disease type 2B

Organism: Homo sapiens
Source: Orphanet rare diseases and associated genes

A severe form of axonal Charcot-Marie-Tooth disease, a peripheral sensorimotor neuropathy, with onset in the 2nd or 3rd decade, characterized by ulcerations and infections of feet. Symmetric and distal weakness develops mostly in the legs together with a severe symmetric distal sensory loss, tendon reflexes are only reduced at ankles and foot deformities, including pes cavus or planus and hammer toes, appear in childhood.

Associated genes (1):
- RAB7A (RAB7A, member RAS oncogene family): disease-causing germline mutation(s), PMID:20301462

Identifier: ORPHA:99936
Parent terms: is a Autosomal dominant Charcot-Marie-Tooth disease type 2
